peptide:proton symporter activity
Gallus gallus, Gene Ontology annotations

Enables the transfer of a solute or solutes from one side of a membrane to the other according to the reaction: peptide(out) + H+(out) = peptide(in) + H+(in), up its concentration gradient. The transporter binds the solute and undergoes a series of conformational changes. Transport works equally well in either direction and is driven by hydrogen ion movement.

Identifier: GO:0015333
Synonyms: peptide:hydrogen symporter activity
Parent terms: is a solute:proton symporter activity; is a peptide transmembrane transporter activity
Aspect: molecular function
Evidence codes: IEA electronic annotation

Genes annotated directly (2):
- SLC15A2 (solute carrier family 15 member 2): enables, IEA
- SLC15A4 (solute carrier family 15 member 4): enables, IEA
